microRNA set: multicellular organism growth (GO:0035264)
Species: Homo sapiens
Database: miEAA, GO Annotations indirect mature

microRNAs (21):
- hsa-miR-1-3p
- hsa-miR-125b-5p
- hsa-miR-155-5p
- hsa-miR-17-5p
- hsa-miR-186-5p
- hsa-miR-192-5p
- hsa-miR-20a-5p
- hsa-miR-215-5p
- hsa-miR-24-3p
- hsa-miR-25-3p
- hsa-miR-26b-5p
- hsa-miR-3178
- hsa-miR-383-3p
- hsa-miR-4266
- hsa-miR-4284
- hsa-miR-4486
- hsa-miR-4695-5p
- hsa-miR-4779
- hsa-miR-5693
- hsa-miR-651-5p
- hsa-miR-7977
